combined oxidative phosphorylation deficiency 46
Homo sapiens, GenCC gene-disease validity submissions

Identifier: MONDO:0033534

Genes (1):
- MRPS23 (mitochondrial ribosomal protein S23): limited (autosomal recessive, Ambry Genetics); limited (unknown, Labcorp Genetics (formerly Invitae)) PMID:26741492
